# cuticular ala

Organism: Caenorhabditis elegans
Source: WormBase anatomy annotations

Small linear ridges running along the lateral lines of the cuticle, lengthwise along the body; these thickenings lie in register with the seam cells which likely produce them and are present in the cuticle of the L1, dauer and adult stages, but not in other larval stages. The alae are suspected to provide better traction when the animal generates a bodywave. Since the animal usually lies on its side, the alae are in perfect position to catch against the substrate.

Genes expressed here (7):
- bli-2 (Nematode cuticle collagen N-terminal domain-containing protein): WBPaper00066195
- bli-6 (Nematode cuticle collagen N-terminal domain-containing protein): WBPaper00066195
- dac-1 (Dachshund homolog dac-1): WBPaper00024671
- daf-6 (SSD domain-containing protein): WBPaper00033037
- noah-1 (uncharacterized protein): WBPaper00065319
- ptr-4 (SSD domain-containing protein): WBPaper00062109
- tes-1 (uncharacterized protein): WBPaper00064685

Identifier: WBbt:0007832
Parent terms: is a extracellular component; part of cuticle
